Organism: Mus musculus
Source: TransmiR v3, literature

Repressed microRNAs (3):
- mmu-mir-155: PMID 24996169
- mmu-mir-133a-2: PMID 26371176
- mmu-mir-1a-1: PMID 26371176

Transcription factor: Hdac2 (histone deacetylase 2)
